Organism: Rattus norvegicus
Source: Alliance of Genome Resources disease annotations
Evidence codes: IDA direct assay; IEA electronic annotation; IEP expression pattern; IMP mutant phenotype

Associated genes (130):
- Abcc8 (ATP binding cassette subfamily C member 8): marker, IEP PMID:21907492
- Abcc9 (ATP binding cassette subfamily C member 9): marker, IEP PMID:21907492
- Agt (angiotensinogen): implicated, IDA PMID:20886512
- Akap12 (A-kinase anchoring protein 12): marker, IEP PMID:19937403
- Amigo3 (adhesion molecule with Ig like domain 3): marker, IEP PMID:23613963
- Apoa1 (apolipoprotein A1): marker, IEP PMID:2493483
- Apoe (apolipoprotein E): marker, IEP PMID:2493483
- Bdkrb1 (bradykinin receptor B1): implicated, IMP PMID:18182225
- Bdkrb2 (bradykinin receptor B2): marker, IEP PMID:18182225
- Bdnf (brain-derived neurotrophic factor): implicated, IDA PMID:24388817 | marker, IEP PMID:22309829
- Bloc1s2 (biogenesis of lysosomal organelles complex-1, subunit 2): implicated, IMP PMID:16176350
- C3 (complement C3): marker, IEP PMID:18052971; IEP PMID:1799436
- Cacna1d (calcium voltage-gated channel subunit alpha1 D): marker, IEP PMID:16026470
- Cacna1h (calcium voltage-gated channel subunit alpha1 H): marker, IEP PMID:22972512
- Cacna1i (calcium voltage-gated channel subunit alpha1 I): marker, IEP PMID:22972512
- Capn1 (calpain 1): marker, IEP PMID:24745757
- Capn2 (calpain 2): marker, IEP PMID:24745757
- Casp12 (caspase 12): implicated, IDA PMID:29659443
- Casp3 (caspase 3): marker, IEP PMID:29659443
- Casp7 (caspase 7): marker, IEP PMID:29659443
- Casp8 (caspase 8): marker, IEP PMID:29659443
- Cat (catalase): marker, IEP PMID:19675389
- Cav1 (caveolin 1): marker, IEP PMID:21795534
- Ccl2 (C-C motif chemokine ligand 2): marker, IEP PMID:19059387
- Ccl5 (C-C motif chemokine ligand 5): marker, IEP PMID:19152028
- Cdkn1b (cyclin-dependent kinase inhibitor 1B): marker, IEP PMID:21959983
- Cers2 (ceramide synthase 2): marker, IEP PMID:22393241
- Cnr2 (cannabinoid receptor 2): implicated, IDA PMID:19345493
- Crcp (CGRP receptor component): marker, IEP PMID:12895509
- Creb1 (cAMP responsive element binding protein 1): implicated, IDA PMID:33596416 | marker, IEP PMID:19918364
- Crh (corticotropin releasing hormone): marker, IEP PMID:21684787
- Crlf2 (cytokine receptor-like factor 2): marker, IEP PMID:34281158
- Cx3cr1 (C-X3-C motif chemokine receptor 1): marker, IEP PMID:20921832; IEP PMID:15341587
- Cyp11a1 (cytochrome P450, family 11, subfamily a, polypeptide 1): marker, IEP PMID:16632873
- Cyp17a1 (cytochrome P450, family 17, subfamily a, polypeptide 1): marker, IEP PMID:17720801
- Dbn1 (drebrin 1): marker, IEP PMID:11578820
- Elavl4 (ELAV like RNA binding protein 4): marker, IEP PMID:12957493
- Fas (Fas cell surface death receptor): marker, IEP PMID:29970988
- Fgfr1 (Fibroblast growth factor receptor 1): marker, IEP PMID:8971765
- Fto (FTO, alpha-ketoglutarate dependent dioxygenase): implicated, IMP PMID:33829413; IMP PMID:36545239
- Fubp1 (far upstream element binding protein 1): marker, IEP PMID:23939805
- Gc (vitamin D binding protein): marker via orthology, IEA based on GC (Hsa)
- Gch1 (GTP cyclohydrolase 1): marker, IEP PMID:23515624
- Gdnf (glial cell derived neurotrophic factor): marker, IEP PMID:10852218
- Gfra1 (GDNF family receptor alpha 1): marker, IEP PMID:20533358
- Gfra3 (GDNF family receptor alpha 3): marker, IEP PMID:10852218
- Gpx3 (glutathione peroxidase 3): marker, IEP PMID:28508406
- Grin1 (glutamate ionotropic receptor NMDA type subunit 1): marker, IEP PMID:26656067
- Grin2b (glutamate ionotropic receptor NMDA type subunit 2B): marker, IEP PMID:26656067
- Gsk3b (glycogen synthase kinase 3 beta): implicated, IDA PMID:27125978
- Hgf (hepatocyte growth factor): implicated via orthology, IEA based on HGF (Hsa)
- Hmgb1 (high mobility group box 1): implicated, IMP PMID:23991202
- Hmox1 (heme oxygenase 1): implicated, IDA PMID:23224421
- Hrh3 (histamine receptor H3): implicated, IDA PMID:17350523
- Hsd3b1 (hydroxy-delta-5-steroid dehydrogenase, 3 beta- and steroid delta-isomerase 1): marker, IEP PMID:12648755
- Icam1 (intercellular adhesion molecule 1): marker, IEP PMID:20546684
- Il10 (interleukin 10): marker, IEP PMID:22173123 | implicated, IDA PMID:22889616
- Il1b (interleukin 1 beta): marker, IEP PMID:22173123
- Il1rn (interleukin 1 receptor antagonist): implicated via orthology, IEA based on IL1RN (Hsa)
- Il6 (interleukin 6): marker, IEP PMID:20519054
- Il6r (interleukin 6 receptor): marker, IEP PMID:20519054
- Jak1 (Janus kinase 1): marker, IEP PMID:32012267
- Jam3 (junctional adhesion molecule 3): marker, IEP PMID:22950044
- Jun (Jun proto-oncogene, AP-1 transcription factor subunit): marker, IEP PMID:8583508
- Kars1 (lysyl-tRNA synthetase 1): marker, IEP PMID:25467976
- Kcnc4 (potassium voltage-gated channel subfamily C member 4): marker, IEP PMID:17855600
- Kcnj11 (potassium inwardly-rectifying channel, subfamily J, member 11): marker, IEP PMID:17108688
- Kcnj8 (potassium inwardly-rectifying channel, subfamily J, member 8): marker, IEP PMID:21907492
- Lamp2 (lysosome associated membrane protein 2): marker, IEP PMID:30015858
- Lrp1 (LDL receptor related protein 1): marker, IEP PMID:26656067 | implicated via orthology, IEA based on LRP1 (Hsa)
- Mag (myelin-associated glycoprotein): implicated, IDA PMID:17705198
- Map2 (microtubule-associated protein 2): marker, IEP PMID:21933624
- Mc4r (melanocortin 4 receptor): marker, IEP PMID:21985621
- Mir182 (microRNA 182): marker, IEP PMID:22917588
- Mir21 (microRNA 21): marker, IEP PMID:25484256
- Mir221 (microRNA 221): marker, IEP PMID:22393241
- Mir222 (microRNA 222): marker, IEP PMID:25484256; IEP PMID:22393241
- Mir381 (microRNA 381): marker, IEP PMID:30142543
- Mir96 (microRNA 96): marker, IEP PMID:24234845
- Mmp9 (matrix metallopeptidase 9): marker, IEP PMID:25172308
- Mpz (myelin protein zero): marker, IEP PMID:23545781
- Mtor (mechanistic target of rapamycin kinase): implicated, IMP PMID:20452291
- Myh4 (myosin heavy chain 4): marker, IEP PMID:14973145
- Nefh (neurofilament heavy chain): marker, IEP PMID:3135913; IEP PMID:12445968
- Nefl (neurofilament light chain): marker, IEP PMID:12638730; IEP PMID:12445968; IEP PMID:3135913
- Nefm (neurofilament medium chain): marker, IEP PMID:12638730; IEP PMID:12445968; IEP PMID:3135913
- Nf1 (neurofibromin 1): marker, IEP PMID:8847098
- Nfkbia (NFKB inhibitor alpha): implicated, IDA PMID:18938092
- Ngfr (nerve growth factor receptor): marker, IEP PMID:23138653
- Nlgn2 (neuroligin 2): marker, IEP PMID:17492651
- Nlgn3 (neuroligin 3): marker, IEP PMID:17492651
- Nmnat1 (nicotinamide nucleotide adenylyltransferase 1): marker, IEP PMID:16914673
- Nos1ap (nitric oxide synthase 1 adaptor protein): marker, IEP PMID:17768032
- Nrg1 (neuregulin 1): implicated, IMP PMID:20957456
- Nts (neurotensin): marker, IEP PMID:8518953
- Oprl1 (opioid related nociceptin receptor 1): marker, IEP PMID:15862535
- Oprm1 (opioid receptor, mu 1): marker, IEP PMID:26917724; IEP PMID:31836522
- Pcna (proliferating cell nuclear antigen): marker, IEP PMID:23014974
- Pcsk5 (proprotein convertase subtilisin/kexin type 5): marker, IEP PMID:9729404
- Pdgfra (platelet derived growth factor receptor alpha): marker, IEP PMID:19909480
- Pdgfrb (platelet derived growth factor receptor beta): marker, IEP PMID:19909480
- Plat (plasminogen activator, tissue type): marker, IEP PMID:18716863
- Plau (plasminogen activator, urokinase): implicated, IDA PMID:21151668 | marker, IEP PMID:18716863
- Pmp22 (peripheral myelin protein 22): marker, IEP PMID:1556154
- Ppargc1a (PPARG coactivator 1 alpha): implicated, IDA PMID:22996345
- Ptafr (platelet-activating factor receptor): marker, IEP PMID:22296727
- Ptn (pleiotrophin): marker, IEP PMID:18365878
- Qars1 (glutaminyl-tRNA synthetase 1): marker, IEP PMID:25467976
- Ran (RAN, member RAS oncogene family): implicated, IDA PMID:18667152
- Ranbp1 (RAN binding protein 1): marker, IEP PMID:18667152
- Rangap1 (RAN GTPase activating protein 1): marker, IEP PMID:18667152
- Rchy1 (ring finger and CHY zinc finger domain containing 1): marker, IEP PMID:21959983
- Reg3b (regenerating family member 3 beta): marker, IEP PMID:21561713
- Rgma (repulsive guidance molecule BMP co-receptor a): marker, IEP PMID:16863689
- Rpsa (ribosomal protein SA): marker, IEP PMID:19196078
- Scn10a (sodium voltage-gated channel alpha subunit 10): implicated, IMP PMID:21965668
- Serpine1 (serpin family E member 1): implicated, IDA PMID:25967608
- Serpinf1 (serpin family F member 1): implicated via orthology, IEA based on SERPINF1 (Hsa)
- Sigmar1 (sigma non-opioid intracellular receptor 1): marker, IEP PMID:36373991
- Slc17a7 (solute carrier family 17 member 7): marker, IEP PMID:23835161
- Slc17a8 (solute carrier family 17 member 8): marker, IEP PMID:23835161
- Snw1 (SNW domain containing 1): implicated, IDA PMID:23389663
- Sod1 (superoxide dismutase 1): implicated via orthology, IEA based on SOD1 (Hsa) | implicated, IDA PMID:15707675
- Timp3 (TIMP metallopeptidase inhibitor 3): marker, IEP PMID:25484256
- Tlr4 (toll-like receptor 4): implicated, IMP PMID:22173123 | marker, IEP PMID:22173123
- Tnf (tumor necrosis factor): marker, IEP PMID:22173123
- Tnfrsf1a (TNF receptor superfamily member 1A): marker, IEP PMID:11240015
- Tnfrsf1b (TNF receptor superfamily member 1B): implicated, IDA PMID:22425187 | marker, IEP PMID:11240015
- Trpv1 (transient receptor potential cation channel, subfamily V, member 1): marker, IEP PMID:22108615 | implicated, IMP PMID:15837818; IMP PMID:29768956
- Tslp (thymic stromal lymphopoietin): marker, IEP PMID:34281158

Disease: sciatic neuropathy
Disease or damage involving the SCIATIC NERVE, which divides into the PERONEAL NERVE and TIBIAL NERVE (see also PERONEAL NEUROPATHIES and TIBIAL NEUROPATHY). Clinical manifestations may include SCIATICA or pain localized to the hip, PARESIS or PARALYSIS of posterior thigh muscles and muscles innervated by the peroneal and tibial nerves, and sensory loss involving the lateral and posterior thigh, posterior and lateral leg, and sole of the foot. The sciatic nerve may be affected by trauma; ISCHEMIA; COLLAGEN DISEASES; and other conditions. (From Adams et al., Principles of Neurology, 6th ed, p1363)
Identifier: DOID:11446
Synonyms: Sciatic Nerve Disease; sciatic nerve diseases; Sciatic Nerve Injuries; Sciatic Nerve Injury; Sciatic Nerve Neuralgia-Neuritis; Sciatic Nerve Palsies
Parent terms: is a lesion of sciatic nerve
